acetylgalactosaminyltransferase activity
Homo sapiens, Harmonizome dataset GO Molecular Function Annotations 2023

Catalysis of the transfer of an N-acetylgalactosaminyl residue from UDP-N-acetyl-galactosamine to an oligosaccharide. (Gene Ontology, GO_0008376)

Link: http://amigo.geneontology.org/amigo/term/GO:0008376
Set type: molecular function
Association: gene-molecular function associations from curated gene annotations
Measurement: association by literature curation

Genes (15):
CHSY3, B4GALNT3, B4GALNT1, GBGT1, CHPF2, B4GALNT2, CSGALNACT1, B3GALNT1, B3GALNT2, CHSY1, ABO, EXTL2, CHPF, B4GALNT4, CSGALNACT2
